# GO0016358 dendrite development

Organism: Mus musculus
Source: miEAA, miRWalk GO mature

microRNAs (34):
mmu-let-7d-5p mmu-miR-124-3p mmu-mir-132 mmu-miR-132-3p mmu-miR-135a-5p mmu-miR-136-5p mmu-miR-149-5p mmu-miR-15a-5p mmu-miR-16-5p mmu-miR-17-5p mmu-miR-181a-5p mmu-miR-19b-3p mmu-miR-200a-3p mmu-miR-206-3p mmu-miR-20a-5p mmu-miR-223-3p mmu-miR-24-3p mmu-miR-26a-5p mmu-miR-301b-3p mmu-miR-30a-5p mmu-miR-30d-5p mmu-miR-30e-5p mmu-miR-324-3p mmu-miR-340-5p mmu-miR-34b-5p
mmu-miR-362-5p mmu-miR-381-3p mmu-miR-425-5p mmu-miR-451a mmu-miR-495-3p mmu-miR-541-5p mmu-miR-758-3p mmu-miR-7b-5p mmu-miR-9-5p
